Cell type: Eosinophils
Species: Homo sapiens
Database: PanglaoDB
Organ: Immune system
Germ layer: Mesoderm

Canonical markers (26):
S100A9, CCL11, CSF2, IL5RA, RNASE3, PGLYRP1, IL5, CD69, CCR1, PRG2, C5AR1, RNASE2, SIGLEC10, FUT4, SIGLEC8, CCR3, FCER2, CPA3, CXCR3, CD244, EPX, LTC4S, PTGDR2, CCL5, C3AR1,
PRG3

Other markers (1):
IKZF2
